Organism: Homo sapiens
Source: Enrichr library Virus-Host PPI P-HIPSTer 2020
Set type: human proteins that interact, or are predicted to interact, with a virus or viral protein
Resource: http://phipster.org/

Genes (53):
TREM2, SIRPB2, MXRA8, SRC, YWHAH, CD101, CD8B, STAT3, CSNK2A1, PTK2, PSME1, EGFR, STAT1, ATM, VARS1, APP, SQSTM1, B2M, CTNNB1, HAPLN1, PSME2, LILRB2, YWHAE, GPA33, CTLA4,
ITGA4, MSN, FN1, YWHAZ, TRGV3, CD8A, YWHAG, VPREB3, YWHAQ, HSPA8, VSTM2B, PSMD1, EP300, SMAD3, YWHAB, GRB2, PSME3, KIR3DS1, UBC, EZR, TLN1, VCAM1, LILRB1, UBD, HSP90AA1,
BAG3, ARHGEF4, HSP90AB1

Gene set: Dengue virus 1 envelope protein E (gene: flavivirus polyprotein)
